# Acquired Immunodeficiency Syndrome

Organism: Homo sapiens
Source: Enrichr library PhenGenI Association 2021
Set type: genes mapped to variants associated with a trait
Resource: https://www.ncbi.nlm.nih.gov/gap/phegeni

Genes (26):
NDE1P1 RXRG PRDX1P1 PITX1-AS1 TGFBRAP1 CDCA4P1 TRH-GTG1-9 RPS20P23 LTF DGKI PRMT6 MPDZ NBPF13P RPS26P6 PARD3B SOX5 LOC100506371 WASF5P LOC101928471 LOC102724297 CCRL2 HCP5 POLR1H RNVU1-8 HLA-B
PPP1R11
